Organism: Homo sapiens
Source: Probes & Drugs

Targets (73):
- ABCB11 (ATP binding cassette subfamily B member 11): biochemical pActivity 4.8; cellular pActivity 4.76
- ABCC1 (ATP binding cassette subfamily C member 1 (ABCC1 blood group)): stimulator; cellular pActivity 6.06
- ABCC2 (ATP binding cassette subfamily C member 2): cellular pActivity 4.38
- ABCC4 (ATP binding cassette subfamily C member 4 (PEL blood group)): cellular pActivity 4.77
- ABCG2 (ATP binding cassette subfamily G member 2 (JR blood group)): biochemical pActivity 6.58
- ADORA3 (adenosine A3 receptor): biochemical pActivity 5.38; cellular pActivity 5.4
- ADRA1A (adrenoceptor alpha 1A): cellular pActivity 5.58
- ADRA2A (adrenoceptor alpha 2A): cellular pActivity 5.43
- ADRA2B (adrenoceptor alpha 2B): biochemical pActivity 4.55
- ADRA2C (adrenoceptor alpha 2C): biochemical pActivity 4.58
- ADRB1 (adrenoceptor beta 1): biochemical pActivity 4.54
- AGTR1 (angiotensin II receptor type 1): biochemical pActivity 4.8
- AKR1C1 (aldo-keto reductase family 1 member C1): biochemical pActivity 7.32
- ALB (albumin): biochemical pActivity 5.66
- ALDH1A1 (aldehyde dehydrogenase 1 family member A1): biochemical pActivity 4.4
- ANO1 (anoctamin 1): antagonist
- BLOC1S6 (biogenesis of lysosomal organelles complex 1 subunit 6): biochemical pActivity 4.32
- CHRM2 (cholinergic receptor muscarinic 2): biochemical pActivity 7.43; cellular pActivity 5.2
- CYP1A2 (cytochrome P450 family 1 subfamily A member 2): biochemical pActivity 4.69
- CYP2C19 (cytochrome P450 family 2 subfamily C member 19): inhibitor; biochemical pActivity 5.1
- CYP2C9 (cytochrome P450 family 2 subfamily C member 9): inhibitor; biochemical pActivity 7.72; cellular pActivity 7.8
- CYP2J2 (cytochrome P450 family 2 subfamily J member 2): biochemical pActivity 5.37
- CYP3A4 (cytochrome P450 family 3 subfamily A member 4): biochemical pActivity 4.54
- DNAB: biochemical pActivity 5.29
- ERVW-1 (endogenous retrovirus group W member 1, envelope): biochemical pActivity 4.89
- ESR1 (estrogen receptor 1): biochemical pActivity 5.12
- EYA2 (EYA transcriptional coactivator and phosphatase 2): biochemical pActivity 4.99
- EYA3 (EYA transcriptional coactivator and phosphatase 3): biochemical pActivity 5.08
- FBXO3 (F-box protein 3): biochemical pActivity 4.75
- GROL: biochemical pActivity 4.53
- GROS: biochemical pActivity 4.53
- GUAB: biochemical pActivity 4.26
- HIF1A (hypoxia inducible factor 1 subunit alpha): biochemical pActivity 5.5
- HPGD (15-hydroxyprostaglandin dehydrogenase): biochemical pActivity 4.75
- HRH1 (histamine receptor H1): cellular pActivity 5.04
- HSD17B10 (hydroxysteroid 17-beta dehydrogenase 10): biochemical pActivity 4.9
- HSPD1 (heat shock protein family D (Hsp60) member 1): biochemical pActivity 5.04
- HSPE1 (heat shock protein family E (Hsp10) member 1): biochemical pActivity 5.04
- HTR2A (5-hydroxytryptamine receptor 2A): cellular pActivity 4.8
- HTR2B (5-hydroxytryptamine receptor 2B): cellular pActivity 5.82
- KMT2A (lysine methyltransferase 2A): biochemical pActivity 4.0
- LAP (Laryngeal adductor paralysis): biochemical pActivity 4.09
- LMNA (lamin A/C): biochemical pActivity 5.05
- M1AAP: biochemical pActivity 4.2
- MAPK1 (mitogen-activated protein kinase 1): biochemical pActivity 5.0
- MAPK14 (mitogen-activated protein kinase 14): biochemical pActivity 5.91
- MAPT (microtubule associated protein tau): biochemical pActivity 4.75
- MEN1 (menin 1): biochemical pActivity 4.0
- NCOR2 (nuclear receptor corepressor 2): biochemical pActivity 5.32
- NR1H4 (nuclear receptor subfamily 1 group H member 4): cellular pActivity 4.61
- NR1I2 (nuclear receptor subfamily 1 group I member 2): biochemical pActivity 4.58
- NR3C1 (nuclear receptor subfamily 3 group C member 1): biochemical pActivity 4.96
- OPRM1 (opioid receptor mu 1): biochemical pActivity 4.58
- PDE3A (phosphodiesterase 3A): biochemical pActivity 5.03
- PDE4D (phosphodiesterase 4D): biochemical pActivity 5.72
- PGR (progesterone receptor): biochemical pActivity 5.42
- PIEZO1 (piezo type mechanosensitive ion channel component 1 (Er blood group)): inhibitor; biochemical pActivity 5.4
- POLB (DNA polymerase beta): biochemical pActivity 4.3
- PPARG (peroxisome proliferator activated receptor gamma): biochemical pActivity 6.03
- PTPN1 (protein tyrosine phosphatase non-receptor type 1): biochemical pActivity 4.27
- RAD51 (RAD51 recombinase): biochemical pActivity 4.94
- RECQL (RecQ like helicase): biochemical pActivity 4.4
- SKA: biochemical pActivity 4.97
- SLC16A1 (solute carrier family 16 member 1): cellular pActivity 4.66
- SLC16A7 (solute carrier family 16 member 7): cellular pActivity 5.05
- SLC22A12 (solute carrier family 22 member 12): inhibitor; biochemical pActivity 6.66; cellular pActivity 6.46; drug target
- SLC22A6 (solute carrier family 22 member 6): cellular pActivity 5.5
- SLC6A3 (solute carrier family 6 member 3): biochemical pActivity 4.58
- TBXA2R (thromboxane A2 receptor): biochemical pActivity 4.54
- THRB (thyroid hormone receptor beta): biochemical pActivity 5.05
- TSHR (thyroid stimulating hormone receptor): biochemical pActivity 5.4
- TTR (transthyretin): biochemical pActivity 6.12
- USP2 (ubiquitin specific peptidase 2): biochemical pActivity 6.2

Compound: BENZBROMARONE
